POU3F1 (POU class 3 homeobox 1)
Homo sapiens, ChEA3, Enrichr query co-occurrence library

Content: the 300 genes that most often appear with the factor in gene lists submitted for enrichment analysis

Co-occurring genes (296):
CACNA1A, EGR1, FOS, HHAT, LPAR1, EGR3, SOX11, NCOA3, CDKN1A, HOOK1, EGR2, BHLHE40, LOXL2, PLPPR3, SOX2, PXDN, ATF3, AURKB, NPPC, CHD6, MAFB, MRTFA, CXCL10, INSM1, JUN,
ID2, SOX9, LHX2, PTP4A3, BCL11A, NR4A2, HOOK2, SOX4, MN1, DUSP6, NPTX2, LRIG1, ID4, POU3F2, BCL11B, CDKN1C, GRIK3, CELSR1, ANK1, DPYSL2, RORA, SMIM29, CXCL12, FZD9, FST,
TINAGL1, EPHB1, POU3F3, BMP7, DUSP4, NR4A3, ID3, CA2, ETV5, NOL3, CADM1, CCND2, EPHA4, CCN1, SFRP1, IGFBP3, GADD45B, MAF, JUNB, KLF4, IER5, CAMK2N1, FGFR1, MYC, LEF1,
RGMA, FOSB, GBX2, TCF7L2, PAX6, PMEPA1, RAP1GAP, NTN1, PMAIP1, CHST1, THBS1, PCDH1, CASZ1, NELL2, CCND1, CRMP1, PPP2R2C, NPTX1, MEIS2, DUSP5, NFIA, CXCR4, NES, JAG1, ONECUT2,
EGLN3, NGFR, VGF, FOXC1, GDF15, DDIT4, NR4A1, NR2F2, ENC1, PLXNA2, NAV2, EFNB2, SERPINB8, NRARP, PCDH7, FGFR2, NEFM, GAP43, NTRK2, TENM4, PPP1R1B, WNT4, FOXP1, SHISA2, PCDH8,
SOX21, KIF5C, RARB, EBF1, CCN2, UNC5B, NECTIN1, KLF5, DLX2, MT2A, SULF2, IRX3, FSCN1, NR2F1, PITX2, EFNA5, CDH4, PLK2, ID1, GATA3, DAB1, FOSL2, FADS1, PKNOX2, CXCL14,
SLC2A1, LHX1, PROX1, ADM, WNT7B, MLF2, LGALSL, LMO4, DLGAP3, GADD45G, RXRG, BDNF, ZBTB16, CUX2, EFNA2, LHFPL3, MEIS1, FLRT2, AJAP1, KCNH4, GAS7, PLPP3, PDE4B, PGF, ARL4C,
SEMA6D, PTPRZ1, LGALS12, SEMA6A, SMAD3, ZIC2, SOCS1, SLC1A2, GADD45A, CEBPA, FOXG1, DDR2, NFIX, IRS2, PHLDA1, AFF3, HEY1, EBF3, IRF1, TFAP2C, ELAVL2, RGS2, MAN1C1, NEFL, ZFP36L1,
SOX8, IGFBP5, SFRP2, GJA1, MYCN, BASP1, PTPRU, CHEK2, ALDH1A2, TBX2, SMAD7, CELSR2, DLEC1, OTX2, NFATC2, SLIT2, TRIB2, BTG2, GABRB3, LINGO1, PLXNC1, NDRG1, GATD3, HBEGF, FOXO1,
NFIB, SGK1, PDE10A, INA, NOTCH1, SOX6, NRP1, EDNRB, DUSP12, ITM2C, COL5A1, OLFM1, TFAP2A, RBFOX1, ADAMTS1, ABTB2, CAMK2B, ENPP2, SYT7, AHNAK, INHBB, PPP1R16B, SMPD3, PRDM1, PTGS2,
FGFR3, IRX5, ETS1, OSER1, FOXQ1, FBXO32, CD44, EPHA2, NRXN2, CYP26B1, TEAD1, KBTBD11, NRG1, ETV1, SPOCK1, GRID1, LHX6, SORCS2, NRCAM, KLF6, RASD2, KIF1A, EOMES, ETV4, FOXD3,
FZD7, HIC1, COL1A1, CYP1B1, DDAH1, PDZRN3, SOX5, PKN1, SPRY4, CDH19, TGFB2, PDE2A, DLL1, IER5L, SLCO3A1, IER3, PRKCB, DCLK1, FZD1, KCNC3, CITED2
